Organism: Homo sapiens
Source: Probes & Drugs

Targets (7):
- DRD2 (dopamine receptor D2): biochemical pActivity 7.22
- DRD3 (dopamine receptor D3): biochemical pActivity 7.0
- DRD4 (dopamine receptor D4): biochemical pActivity 7.52
- HRH4 (histamine receptor H4): cellular pActivity 5.32
- HTR2A (5-hydroxytryptamine receptor 2A): biochemical pActivity 7.7
- HTR6 (5-hydroxytryptamine receptor 6): biochemical pActivity 6.82
- HTR7 (5-hydroxytryptamine receptor 7): biochemical pActivity 7.55

Compound: PERLAPINE
